# negative regulation of compound eye photoreceptor cell differentiation

Organism: Drosophila melanogaster
Source: Gene Ontology annotations
Aspect: biological process
Evidence codes: IMP mutant phenotype

Any process that stops, prevents, or reduces the frequency, rate or extent of compound eye photoreceptor cell differentiation.

Genes annotated directly (1):
- aop (anterior open): involved in, IMP PMID:16377567

Further genes annotated to more specific terms (7):
alph, cdi, ed, RasGAP1, sl, Socs36E, ttk

Identifier: GO:0110118
Parent terms: is a negative regulation of photoreceptor cell differentiation; is a regulation of compound eye photoreceptor cell differentiation
Regulates: negatively regulates compound eye photoreceptor cell differentiation
Child terms with annotated genes: negative regulation of R7 cell differentiation (7); negative regulation of R8 cell differentiation (1)
